FLC (AT5G10140)
Arabidopsis thaliana, AGRIS AtRegNet

Confirmed direct targets, repressed, PMID 12169635 (1):
- AGL20 (AGAMOUS-like 20)

Confirmed direct targets, repressed, PMID 16600915 (2):
- FD (Basic-leucine zipper (bZIP) transcription factor family protein)
- FT (PEBP (phosphatidylethanolamine-binding protein) family protein)
